# Carcinoma, Lewis Lung

Organism: Homo sapiens
Source: Harmonizome dataset CTD Gene-Disease Associations
Set type: disease
Association: gene-disease associations by manual literature curation
Measurement: association by literature curation

Genes (11):
- TXNRD1 (thioredoxin reductase 1)
- FGF2 (fibroblast growth factor 2)
- FASLG (Fas ligand)
- CASP3 (caspase 3)
- E2F3 (E2F transcription factor 3)
- TP53 (tumor protein p53)
- C1QA (complement C1q A chain)
- PCNA (proliferating cell nuclear antigen)
- FAS (Fas cell surface death receptor)
- NKAIN1 (sodium/potassium transporting ATPase interacting 1)
- IL1B (interleukin 1 beta)

Link: http://ctdbase.org/detail.go?type=disease&acc=MESH:D018827
